Organism: Homo sapiens
Source: miEAA, GO Annotations mature

microRNAs (1):
- hsa-miR-19b-3p

microRNA set: positive regulation of apoptotic process involved in development (GO:1904747)
